Organism: Homo sapiens
Source: ChEA3 tissue library, all tissues
Content: genes co-expressed with the factor in samples of this tissue

Co-expressed genes (300):
ITGB7, IGLL5, ZNF512B, CSNK1D, C2orf80, ZNF276, TXNDC5, TXNDC11, FZR1, PBXIP1, RECQL4, GRK6, ZNF646, SEMA4A, B3GALT4, FAM78A, NUP210, CLPTM1L, SNRNP70, RP11-397G5.2, RTEL1-TNFRSF6B, ZEB2P1, GGA3, RP11-377D9.1, EME2,
SH3BP1, DUS1L, FSCN2, P2RY11, DNASE1L2, TAS1R3, MSLNL, TIGD5, IGLV2-14, INPP4A, ANAPC2, ACP4, FOXK2, RAB11FIP3, RABL6, WFIKKN1, MOGS, KHNYN, HEXIM1, ZNF446, MAP3K12, KLF13, ARHGEF18, RNF225, UBTF,
ATXN7L3, PBX2, DMPK, ARHGDIA, TAP2, ARHGEF2, OR6L2P, JMJD8, MLLT6, SBF1, GPRC5D, CTB-60B18.10, CDCA4, SUN2, RP11-2C24.9, TMEM259, LENEP, PABPC4, DDX17, UPF1, CUL9, PIM2, ZBTB12, PPP6R1, KDM2A,
GRK2, TRAPPC10, U2AF2, CARMIL2, HNRNPUL2, RNF44, WASH5P, SMCR8, GGCX, KDM5C, CYTH1, SETD1A, LENG8, GS1-257G1.1, MCCD1, TRIM41, TSSK5P, SRRM2, E4F1, CIMAP1A, TMEM184A, CSK, KAZALD1, PRKD3, SPSB2,
ARHGAP45, REPIN1, RNF40, SLC38A10, CPSF7, C21orf58, HNRNPL, RAPGEF1, PAQR4, PTK2B, INPPL1, TCF3, ZNF79, LZTR1, NOP9, ACIN1, POM121, ABCA7, TMC6, MAML1, BRD2, USP19, MFSD12, WDR82, SRCAP,
STK11, NTN3, SLFNL1, ISY1-RAB43, HNRNPUL1, RAB35, CNOT3, GPR179, ATXN2L, DCAF15, KMT2D, DNM2, NBEAL2, ST3GAL2, CCAR2, BAZ2A, CACTIN, ZNF324, NXPE3, SUPT6H, SMG5, SP1, PRRC2A, TRIM25, SF1,
GCN1, TRRAP, CIMAP1B, BLTP2, GPRIN3, RCE1, APH1A, ST6GAL1, PYCR2, PEX39, ZNF831, ATP8B2, DENND4B, IL23A, TRAPPC14, EML3, SH3GLB2, AJM1, NDUFB4P12, SYVN1, SCNN1B, TAF15, IZUMO4, CSNK1G2, EEF2,
ARHGEF1, ARHGAP30, FBRS, SEPTIN9, KHSRP, MC1R, HDAC10, CHPF2, MTA2, DBNL, FOXD4L4, CMTR1, HDAC7, EHBP1L1, HIRA, HAGHL, GANAB, ZDHHC14, GLI4, TAOK2, RPL23AP42, BHLHA15, AC004980.7, RPL22, RNF224,
RBM15B, KMT2B, NSUN5P1, ERGIC1, LONP1, RXFP4, RAB26, ADAR, CAPN15, CICP16, FAM53B, SYMPK, MCM3AP, DNAAF8, CDKN1B, PYGO2, PPP1R9B, PIEZO1, RPS28, AKNA, INPP5D, TATDN2, DOT1L, ATXN1L, LZTS2,
PRPF19, ZNF687, TYK2, KRT8P29, CIC, CFAP410, STAT6, HDGF, MAZ, ATP2A3, PKD1P1, YJU2B, SH3BP5L, HSD17B1P1, DIDO1, ZNF592, LRFN4, TMEM63A, LRRC14, TMEM120B, FUS, RASA3, CTDSP1, TCF20, ILF3,
SLC34A3, ZMIZ2, USF2, CTU2, GLYR1, PCNX3, BTBD2, LRRC24, CLASRP, PPP1R16B, DAZAP1, XAB2, PRPF8, CCDC88C, CD37, INO80E, GNAI2, FBXO41, SMARCD1, SZRD1, POM121C, CHMP4B, MZF1, UNC93B1, ARHGAP4,
IFFO1, POLG, MAPK8IP3, RAB43, EIF4B, REXO1, DDTL, INCENP, PLCG1, FMNL1, STAT5B, SMARCD2, PRRC2B, PRR12, NUFIP2, NOMO3, ERF, SLC7A6, EIF4G1, GTPBP1, ZNF865, LDB1, MINK1, CHD3, PTBP1

Transcription factor: ZNF740 (zinc finger protein 740)
